microRNA set: spinal cord development (GO:0021510)
Species: Mus musculus
Database: miEAA, GO Annotations indirect mature

microRNAs (73):
- mmu-let-7b-5p
- mmu-miR-101a-3p
- mmu-miR-103-3p
- mmu-miR-1192
- mmu-miR-122-5p
- mmu-miR-124-5p
- mmu-miR-128-3p
- mmu-miR-132-3p
- mmu-miR-137-3p
- mmu-miR-149-5p
- mmu-miR-150-5p
- mmu-miR-155-5p
- mmu-miR-15a-5p
- mmu-miR-17-5p
- mmu-miR-181a-5p
- mmu-miR-182-5p
- mmu-miR-188-5p
- mmu-miR-1929-5p
- mmu-miR-1958
- mmu-miR-199a-3p
- mmu-miR-1b-5p
- mmu-miR-200c-3p
- mmu-miR-204-5p
- mmu-miR-214-3p
- mmu-miR-223-3p
- mmu-miR-24-3p
- mmu-miR-26a-5p
- mmu-miR-27a-3p
- mmu-miR-27b-3p
- mmu-miR-297b-3p
- mmu-miR-29b-1-5p
- mmu-miR-301b-3p
- mmu-miR-3065-5p
- mmu-miR-30e-5p
- mmu-miR-329-3p
- mmu-miR-335-3p
- mmu-miR-340-5p
- mmu-miR-342-5p
- mmu-miR-344d-3p
- mmu-miR-344e-3p
- mmu-miR-34a-3p
- mmu-miR-34a-5p
- mmu-miR-34b-5p
- mmu-miR-362-3p
- mmu-miR-362-5p
- mmu-miR-370-3p
- mmu-miR-410-3p
- mmu-miR-466a-3p
- mmu-miR-466b-3p
- mmu-miR-466c-3p
- mmu-miR-466d-3p
- mmu-miR-466e-3p
- mmu-miR-466f-3p
- mmu-miR-466i-3p
- mmu-miR-466m-3p
- mmu-miR-466n-3p
- mmu-miR-466o-3p
- mmu-miR-466p-3p
- mmu-miR-467f
- mmu-miR-467g
- mmu-miR-495-3p
- mmu-miR-501-5p
- mmu-miR-5101
- mmu-miR-541-5p
- mmu-miR-653-5p
- mmu-miR-666-3p
- mmu-miR-669f-3p
- mmu-miR-669m-3p
- mmu-miR-673-5p
- mmu-miR-709
- mmu-miR-758-3p
- mmu-miR-9-5p
- mmu-miR-99b-5p
